Organism: Gallus gallus
Source: Gene Ontology annotations
Aspect: biological process
Evidence codes: IBA biological aspect of ancestor; IEA electronic annotation; ISS sequence or structural similarity

Genes annotated directly (1):
- LCK (LCK proto-oncogene, Src family tyrosine kinase): involved in, IBA; IEA; ISS

Genes annotated directly: involved in, IEA (16):
- NHEJ1 (non-homologous end joining factor 1)
- LMBR1L (limb development membrane protein 1 like)
- IKZF3 (IKAROS family zinc finger 3)
- DLL4 (delta like canonical Notch ligand 4)
- JAG2 (jagged canonical Notch ligand 2)
- PRR7 (proline rich 7, synaptic)
- RHOH (ras homolog family member H)
- GPHRB (golgi pH regulator B)
- ZNF131 (zinc finger protein 131)
- NFKBIZ (NFKB inhibitor zeta)
- LFNG (LFNG O-fucosylpeptide 3-beta-N-acetylglucosaminyltransferase)
- A0A8V0XY91
- LEPR (leptin receptor)
- KIT (KIT proto-oncogene, receptor tyrosine kinase)
- CHD7 (chromodomain helicase DNA binding protein 7)
- PTPRC (protein tyrosine phosphatase, receptor type C)

Further genes annotated to more specific terms (64):
A0A8V0XN35 A0A8V0YTA4 A0A8V0YZ20 A0A8V0YZA1 A0A8V0YZN7 A0A8V0YZP4 A0A8V0YZS7 A0A8V0YZX2 A0A8V0YZX3 A0A8V0Z0H2 A0A8V0Z0Z1 A0A8V0Z212 A0A8V0Z6S0 A0A8V0Z7M0 ADAM17 ANXA1 ASCL2 ATF2 CD28 CD3D CD3E CD8A ENTPD7 EOMES FADD
FOXN1 GATA3 GLI3 IL10 IL12B IRF4 ITK KMT2A LOC100857817 LOC107049158 LOC107049168 LOC107053306 LOC107053324 LOC121106473 LOC121106480 LOC121110775 LOC121110778 LOC121113232 LOC121113234 LOC124416945 LOC124417056 MTOR MYB PDP2 PIK3R1
RABL3 RAG1 RAG2 RSAD2 SHH STAT4 TBX21 THEMIS TNFSF8 TOX USP44 ZBTB46 ZBTB7B ZFP36L2

GO term: T cell differentiation
The process in which a precursor cell type acquires characteristics of a more mature T-cell. A T cell is a type of lymphocyte whose definin characteristic is the expression of a T cell receptor complex.
Identifier: GO:0030217
Synonyms: T lymphocyte differentiation; T-cell differentiation; T-lymphocyte differentiation
Parent terms: is a lymphocyte differentiation; is a T cell activation
Child terms with annotated genes: T cell differentiation involved in immune response (11); T cell lineage commitment (6); T cell differentiation in thymus (11); gamma-delta T cell differentiation (1); T cell selection (10); cytotoxic T cell differentiation (27); regulatory T cell differentiation (4); alpha-beta T cell differentiation (23); exhausted T cell differentiation (3)
